# PMC3470785-NIHMS377161-supplement-3.pdf-376-DNTTIP1 DNTTIP1

Organism: Homo sapiens
Source: Enrichr library Rummagene transcription factors
Set type: gene sets mined from supplementary tables of open-access papers
Resource: https://rummagene.com/

Genes (38):
PDCD10, BACE1, ATP2A3, DFFA, LRRC8B, MYL3, GGT5, ABCA2, MDM2, SERPINB5, CNNM2, KCNAB1, SMO, MARK3, CNNM1, DSC3, GLYAT, MORN4, HNMT, SNCA, ECD, FRAT1, LSMEM2, PARD6A, TFAP2D,
MKNK1, CDX1, HCAR3, IRX2, GRIA2, FGFR4, PSMB8, GORASP1, TMED9, SNX12, KCTD7, HCAR2, WT1

Study: PMC3470785
